Organism: Homo sapiens
Source: MSigDB 2026.2.Hs, GO biological process

Members (8):
- DNAJC24 (DnaJ heat shock protein family (Hsp40) member C24)
- DPH1 (diphthamide biosynthesis 1)
- DPH2 (diphthamide biosynthesis 2)
- DPH3 (diphthamide biosynthesis 3)
- DPH3P1 (diphthamide biosynthesis 3 pseudogene 1)
- DPH5 (diphthamide biosynthesis 5)
- DPH6 (diphthamine biosynthesis 6)
- DPH7 (diphthamide biosynthesis 7)

Set: GOBP_PROTEIN_HISTIDYL_MODIFICATION_TO_DIPHTHAMIDE
protein histidyl modification to diphthamide
Exact source: GO:0017183
